coronary vein morphogenesis
Homo sapiens, miEAA, miRPathDB GO Biological process mature

microRNAs (5):
- hsa-miR-200b-3p
- hsa-miR-296-5p
- hsa-miR-200c-3p
- hsa-miR-101-3p
- hsa-miR-410-3p
